Organism: Homo sapiens
Source: ChEA3 tissue library, fibroblast
Content: genes co-expressed with the factor in samples of this tissue

Co-expressed genes (300):
MINAR2, RPL31P11, ADAM3A, CCT6B, ART4, RASGRF2, SEC14L6, SNTG1, CTC-543D15.1, FAM221B, CAMK2A, SMIM31, MRPL48, GTPBP8, RP11-254G11.1, FIMP1, ACCS, ZNF114, RHEX, PCMTD1, TEKT3, DNAJC8P1, PRND, RP11-467I20.3, RAB6D,
TRPM3, CHCHD2P6, NLRC3, ZNF579, ZC3H15, POU5F2, TNFAIP8, CARM1LP, FBXL12, RP11-367E12.4, AP000281.1, GRIN3B, HBG1, CTB-50L17.14, AC000095.12, CHST12, NDST3, RP9, GUSBP2, RPL10P3, RPL13AP17, RPP14, SLC60A1, P4HA3, NOS3,
SPIRE2, MUC12, CHFR, DENND5B, ENY2, TMEM14B, ELMOD1, ATF7IP2, AKAP5, CSMD3, CD40LG, ZNF791, PRDM7, TRMT10B, AK7, CTRC, PCSK2, BBIP1, THTPA, RP11-586D19.1, ITGAL, DZANK1, CADM1, PTCD1, PTGDR2,
SIM2, ANAPC16, SIGLEC8, RP11-290O12.1, EFHB, ARID4A, AAMDC, NUDT17, INSL4, C12orf60, RP11-1016B18.1, FBXO16, CD84, FAH, AC074019.2, FAM27D1, RP11-90H3.1, PLA2G7, RNF212, RPL31P12, SPINK1, GBP6, SYCE1L, RP11-341N2.5, ZNF764,
ZNF765, P2RX5-TAX1BP3, PPATP1, EMC3, PLEKHA3, OPRM1, FBXO25, CYP4F3, RYR3, FUT1, RGS10, SCNN1A, NELFA, FNBP1P1, HSD17B13, C2orf76, MAP3K13, ITK, LIN52, CYP4F8, RP11-302I18.1, FCAR, DMBX1, FAABTP, RPL10AP6,
ARHGAP28, CEP44, PSTPIP1, ARL17B, PHKG2, RPL34P31, CTD-2651B20.5, BASP1, NENF, C2orf92, RBX1, ATXN10, CYTH4, RPL10P5, PIGP, KLC3, MYO15A, CFAP92, STMND1, AC008132.13, TRHDE, ATP1A4, NRIP2, PEX2, RO60,
RSPH9, GRM6, ACKR2, GAPDHP72, TTPA, MAP3K1, ZNF713, DMAC2L, B3GNT6, AF111168.1, PTGR1, SPATA6L, ZDHHC4, SEPSECS, GTF2IP1, AMD1P4, HECW1, WSCD2, CEP41, PCDHA5, SPACA6, MED18, CDKL5, AC026248.1, GFOD1,
FLG2, NUDT22, MAP1LC3C, CES4A, ABCC4, TIMM8B, CCDC27, MXD4, SEPTIN9, CD37, F2RL3, TNFRSF1B, RFFL, LAT2, DYNC2LI1, OR7D2, BCL2L14, TOMM7, ITGA1, RPUSD3, KCTD18, TFAP4, LY9, ALDH2, MCM8,
C10orf67, CCR4, PLEKHD1, RNASEK-C17orf49, PRDM6, TPRKB, KCNG4, CCT6A2P, DNAH3, RPL21P119, TRPM1, BNIPL, CATSPERG, SRRM4, KSR2, PAG1, IGHVII-28-2, TBX6, NWD1, PDHX, STMP1, MSRB2, NABP1, CTB-167G5.6, PLA2G4D,
TINCR, UBXN11, FAM229A, CDHR4, ASB18, RPLP0P2, RP11-153I24.5, SGIP1, PCDHGA6, PIGR, SVBP, RSPH3, UNC13C, SLAMF6, COL9A1, ZNF630, PDLIM1, SNRPB2, MPLKIP, GP1BB, RP11-157L3.11, MYO1F, MS4A10, FLT3LG, SCN7A,
DERL2, MTMR1, D2HGDH, CAPS, RP5-1099D15.1, DNAH17, APOOL, CROCCP3, FOXF1, CC2D2A, RP11-497H16.7, MPV17L, XDH, PCDHB16, RUFY2, SLC11A1, KBTBD12, PDE5A, FRMD4B, HAMP, MRPS14, KCP, SEM1, CASP6, OPN3,
PIGK, COX20, PARD6G, TAF7L, RHOF, FKBP2, PDZD7, SDS, LINC03042, NEXN, GK5, ZIM3, CYP1A2, TRIM7, RP11-597G23.1, MRPS21, AC111200.2, RPAIN, HINFP, MORN3, RBM22P2, CNNM2, ZNF675, TKFC, SENP5

Transcription factor: SOX6 (SRY-box transcription factor 6)
